Transcription factor: ZNF879 (zinc finger protein 879)
Species: Homo sapiens
Database: ChEA3 tissue library, upper GI
Content: genes co-expressed with the factor in samples of this tissue

Co-expressed genes (300):
AL358852.1 RPL29P28 CBX3P5 DAP3P2 SDHDP1 AC079781.8 RP11-113C12.8 RPL18AP14 TBCAP1 AC008155.2 RP11-477E3.2 CTD-2522E6.4 AP000295.9 RP11-216N21.1 RP11-8L18.3 HSD17B1P1 RP11-1166P10.6 NPM1P22 HSPD1P2 RPS20P32 MED28P3 APOC4-APOC2 MRAP SNX18P8 RP11-809N8.5
GTF3AP5 LY6G6D RP11-520B13.8 ST13P18 RP11-732A19.1 MTCO2P11 RPL10P5 RAB29 SNX32 CBX3P3 RP3-415N12.1 DDX10 NIBAN3 C13orf42 SPDYE19P BRIP1 RP11-42D20.1 LANCL2 RPS4XP21 C17orf107 RP11-299L17.1 CTD-2666L21.3 LRRC20 SLC22A31 RPL7P60
ZNF487 SAP25 HSPE1P7 HOXC6 RP11-124D2.1 RPL29P12 KRTAP3-1 TTLL7 TRHDE NUFIP1 AC020983.5 RP11-307O1.1 SP6 NPW RHOJ NPM1P39 RP11-153I24.5 ZMYND12 CHST10 SPACDR DPEP1 PLSCR5 RP11-296O14.2 RP11-93M12.1 ZNF391
IQCF1 ENTPD4 AC254788.1 MMP23A FTLP5 ANKRD13D DDX43 DACH2 KANK4 RP11-778D9.4 LHCGR DNM1P46 RP11-12M9.3 RP11-216N21.2 EXT1 HS3ST5 CATSPERT RBM18 AIP ARNT2 H2AZP3 CABP4 VASN RPL6P2 RPL10P15
TSPAN4 OXER1 SLC61A1 MGARP GOLGA1 PYROXD2 CPXM1 POLR3D ZNF598 PRH1-PRR4 UAP1L1 AC105402.2 RP3-334F4.2 RPL23AP15 AC092881.1 PPFIA2 RNASE10 FOXRED1 SPRED3 BMS1P11 SRP72P1 TMEM175 DMAP1 MET PIWIL2
NKAPL RP11-710M11.1 MAP3K15 PDZD9 GPR37 PPP1R12A SEPTIN7P8 NCAPG2 SPSB4 TMEM135 ANKRD62 RXFP1 AC113404.1 RRAS RPL13A ZBTB26 PAPPA RP5-1118D24.2 RP11-638I8.1 DENND4A EEF1GP4 RPL34P34 CTH RPL12P41 RP11-448G4.2
CPN2 RP3-403A15.1 RP5-966M1.6 MTHFR DYRK2 PRCD KNOP1 NASP RP11-51L5.2 RP11-844P9.2 S1PR2 MYCT1 GAPDHP72 ARMC2 YY2 MITD1 LRRC3 RP11-768G7.1 HEMK2 RPL7AP11 RPL7P20 HTR2A SYNJ2BP-COX16 PRRT1 RP11-709P2.1
RP11-553P9.1 MAP7D3 BMS1P9 GGTLC2 RPL30 ST8SIA4 RWDD3 BEND6 PDK2 PCDHB10 NELL1 RP11-345J4.5 MMP23B PEMT RP11-244H3.4 ZNF702P RP11-23F23.3 MAP1LC3B2 TMEM216 CHMP6 PNN AZIN2 LETMD1 RP11-468H14.1 METTL22
RP1-273G13.1 TRMT11 LDLRAD3 HNRNPCP3 EXOC3L2 USP20 EPHB2 ABCC6 SYNE1 SDR42E2 RNF135 RPL36A-HNRNPH2 RP11-203I2.2 NPC1L1 BMS1P8 LEP DKKL1 NAPEPLD RPS23 PRSS40A ASTE1 UBE3B SPACA7 MUSTN1 ZNF281
ERCC6 IRF5P1 SDK2 NIFK ARMC5 NUP37 FGF2 NPY5R PRDM11 KYAT1 ANKRD13C-DT MTND4P31 RNFT1P2 RP4-742C19.12 GS1-304P7.1 RP11-641D5.1 DMAC2 RP5-859I17.2 CTC-451A6.5 DPEP3 NDUFA8P1 RPL34 SEC13 RP11-709A23.2 LCA5
GTF2IP20 IGKV2-23 RUFY1 ZNF554 RP11-346C16.1 RP11-113K21.1 RP11-744K17.3 ORC3 DOCK3 NTMT1 ANKAR MN1 CCNB2 GSTM2 F2 TRIM64EP CERCAM LRRC7 TRIP10 NAF1 AC226119.4 ACAT2 FMO3 FAM221B TKTL1
ZNRD2 PI4KB IMPDH2 HSD17B7P2 TERF1P1 ADAMTSL1 LINC01556 TNNI1 AKT2 GTPBP6 ARSJ TRGV10 S100Z FBL RPSAP45 RAB18 AF228730.8 EIF5B RP11-713H12.1 GUSBP4 NEK7 P3H3 FKBP10 AGPS-DT ZNF602P
